# YY1 (part 2 of 4)

Organism: Homo sapiens
Source: Harmonizome dataset MotifMap Predicted Transcription Factor Targets
Set type: transcription factor
Association: target gene-transcription factor associations predicted using known transcription factor binding site motifs
Measurement: association by computational motif search

YY1 transcription factor. YY1 is a ubiquitously distributed transcription factor belonging to the GLI-Kruppel class of zinc finger proteins. The protein is involved in repressing and activating a diverse number of promoters. YY1 may direct histone deacetylases and histone acetyltransferases to a promoter in order to activate or repress the promoter, thus implicating histone modification in the function of YY1. [provided by RefSeq, Jul 2008] (NCBI Entrez Gene Database, 7528)

Genes, continued:
MYL5, ANGPTL1, GPR148, LOC643542, PTPN9, KPNA4, NRON, GFRA4, KEL, CELF6, PPP1R1A, ACAD9, GRIK4, C2CD3, SLF1, MIR1203, CAMK1G, MIR1296, S100A8, PTPN5, GJD2, HCN2, ALKAL2, MIR9-3, LPAR3,
TBC1D12, GLS, REN, MIR5582, KLC4, CMYA5, CFAP20DC, DNAH17, SYT10, IL31, IFIH1, LINC00923, NPAS4, TEX264, HPX, OTC, CXCL12, MIR485, PSIP1, SNX4, MAST2, CD8A, EPHX4, ARMC8, TMEM131L,
OR1D4, C18orf32, PCGF5, NOD2, GNAI2, CACNB3, CA7, STRA6, LINC00628, SLC17A9, AHSG, GHRH, NF1, RASGRP3, COL11A2, CEP128, PARP8, LOC285847, LSG1, ZNF407-AS1, C12orf56, MYH11, SCAMP1, MRAP2, ORC5,
ARHGAP36, SNORA4, LOC340357, C22orf23, OST4, MIR2114, EIF2AK4, FRAS1, LTBP4, PIK3C2A, GATA5, GPC1, PLK4, ANXA5, P4HB, C5orf63, LOC284933, DTNA, CRABP1, FAM47E-STBD1, MIR3196, CA10, SLC38A5, CNNM1, CALHM1,
SLCO5A1, FLI1, RBM20, CFAP73, LHX8, ASIC2, SCGB3A2, STAMBPL1, KCP, ITGA8, GALNTL6, MIR4790, PCLAF, MIR138-1, SMPDL3A, PSMC1, NNMT, FAM3D, RTKN, DNAJA3, LOC643623, HOXA-AS3, FADS3, CAMKK2, MACROH2A2,
OR5AU1, LINC00290, SMARCA2, NUDT8, L2HGDH, MIR4439, DRC12, MIR411, KRTAP10-9, STX3, NOD1, HNRNPM, MIR346, MIR5197, MIR29C, MICALL2, FKBP1A, STK26, RIMOC1, SULT6B1, INO80B, GTSE1-DT, BLTP2, FAM78B, LINC00692,
CAPNS1, NTF4, FGFR1, LOC100506499, MIR4774, SASH1, OLFML1, CIZ1, GTF3C3, FAAP20, SNORD114-4, MIR193A, DNAJC16, ATPAF2, CDIP1, PTP4A3, KBTBD11, SLC4A2, GPR158-AS1, RAB5A, MMP1, SMG5, PIGZ, SLC35E4, PRR5-ARHGAP8,
AGAP2, LMO2, CCHCR1, MEIS2, APOLD1, MIR204, PTMA, GPR108, NAXD, ARMCX3, ITIH2, SFMBT2, PTGIR, FAM187A, ADGRB2, PCGEM1, PEX19, MIR3120, NMNAT2, AP1G1, SNX10, ANKRD13D, UQCC4, PRDM8, CCM2L,
ATP6V0C, RASSF3, CLPTM1, CCDC66, ENDOD1, HSPA9, PRSS37, CX3CR1, ROBO1, GOPC, ACO1, BMX, PWWP3B, PLEKHG6, PHF20, ENTPD6, STEAP4, MPV17, PLXNC1, HVCN1, MARK1, SERPINH1, MIR4648, DGCR6L, PCDHA7,
HERPUD1, PPP1R36, MIR4694, RELCH, DRAXIN, DOCK9, SDS, C2CD2L, PGF, GPR78, MIR29A, SPTBN1, MOB2, NFKBIB, B3GNT9, NIPAL2, MYBPC1, IMPACT, ANO1, ABCC5-AS1, BICDL1, HSPA1A, RPL32, MVP, RECQL4,
LRRC30, MIR5681B, TCF12, SLC25A15, OTUD7B, TCF4, MT1L, ANKK1, CPB2, PNN, PRDX5, CLCN5, NDUFS8, ESAM, MGAT5, MT3, SYT17, PRDM2, SLC38A3, PNPLA2, FIBP, PAPPA, STON2, ODR4, NPC1L1,
DAPL1, ODAD3, SAR1A, SCGB1D1, SLC22A20P, SGCZ, POLR1A, MIR1244-2, RGR, FUT9, LCE1D, SENP3-EIF4A1, ADAMTS19, ERLN, MIR4271, PASK, GRIN3B, AKAP4, FDX2, GPRC5C, DPM3, CCDC169-SOHLH2, CETP, PATJ, CARD6,
MTMR9LP, IFNA21, GCNT1, DPY19L1P1, HELQ, MYLK2, ADGRV1, COQ10A, BMP10, PGCKA1, LEP, SOS1, SLC26A4, PTCHD1, CSRNP3, CCDC162P, DLX4, PHLDA1, SLC22A1, KRTAP10-7, ANGPT1, CYLC2, TAS2R5, RBM11, AMHR2,
ADAMTS16, EXOC1, NHLRC2, C1orf174, HAVCR1, L3MBTL1, ANO10, IRX1, SNORD63, GANC, MICAL2, ITGB7, ARHGEF26, C7orf25, ACO2, CRX, SLC19A1, BTRC, CEP57L1, MIR708, HEPACAM, MYT1, FCGR2C, ACAN, PTK7,
COQ8B, CMTM2, ELF5, CEP250, CALR, GPRC6A, DEPTOR, MORN4, ASB4, SNORA79, ARID3C, C11orf58, CLEC18B, EOLA1-DT, IP6K1, OR5D13, PRDX6, SPTBN4, CLASP1, MIR5695, NOL7, HOOK1, EPHB4, ARHGAP21, CACHD1,
MKLN1, RABGGTA, DHX30, DNAJC21, CHRNA7, BRPF1, BDH1, SLIT2, SH3BP1, KIF1A, MRPL27, EEF2, SPRR2E, GAB1, ALKBH3, C17orf100, FOXD4L3, KBTBD12, MIR133A1, NPRL3, HAL, LINC00678, GNPTG, KLHL33, SNORA51,
TBC1D24, SLC35A1, GOLGA7B, CIB2, EPN3, MIR205HG, SLC67A2, DPY19L2, CDC27, SPRR3, CRYBA4, FRMPD1, TANC1, OR51B5, NIF3L1, SNAP47, SSU72, NMS, SNX19, IMPG2, HIPK3, ALPI, TMEM277P, NXPH4, DOLPP1,
PJVK, HCG11, RUNX2, CLDND2, C1QTNF1-AS1, CDH7, EDEM2, RNF166, IL33R, ERH, MAP2K2, PACSIN1, CD14, ARMCX4, EPS8L1, SEBOX, KLK13, OR52H1, CPA1, MRPS33, ARHGAP10, PLPPR4, MIR3124, EXOG, KCNS1,
MIR575, NRXN2, SAXO5, CHUK, LRTM2, CAMTA2, FAM53A, SLC7A3, ASIC3, SNN, NUMA1, GPAA1, PLAAT1, BNIP3, ELFN1, ABCA4, GNAL, MIR132, COQ9, ELMOD2, MIR509-1, PTPN14, GATA3-AS1, FLJ46066, RANBP10,
MIR181B1, LPCAT2, APCS, LOC100286922, NKG7, MIR382, SYF2, MIR130A, TCP11X2, MIR2467, DSTYK, SLC36A3, SCRN3, SSTR5, LNX1-AS2, PABPC5, MIR4801, MIR5008, AMPD1, H2BW4P, MAFG-AS1, SLC25A35, GIT1, LINC00896, DOK5,
KY, MAMSTR, AKAP10, IGF1R, HSFX2, CDC25A, FLJ22184, LZTS2, MIR4644, CSF2, LOC729683, POC1A, ARK2N, PIK3C2G, SMR3A, GJC1, PDSS1, FOXP1, BTG4, LINC01547, SRARP, AKAP13, TAFA4, MYH7, DELEC1,
IRF1, MSMO1, SPATS1, PSMB2, AZI2, DSTN, OLFM4, SRSF5, ATP1B3, ME3, LOC100128714, HERC3, RAB20, E4F1, BDNF-AS, FLJ38576, SLTM, SLC5A3, PHACTR3, ST6GALNAC6, ALX4, TBC1D22A, SLMO2-ATP5E, AQP9, SPINT3,
ALDH7A1, MS4A13, H2BC4, LINC00487, SCHIP1, CKMT2, MAPKAPK2, IFNL3, EFNB3, ST7, CCL13, GNA11, RFX3, RHBDF1, SP2, MYO6, EIF5B, ARHGAP18, MAML2, MIR497, KAT6B, STX8, PRP4K, NDFIP2, RPS10,
SNORA36A, OR10G7, MIR139, MLF2, RHBDL2, MTHFSD, SPAG11A, MIR617, OR13C9, ANKS1B, EDN1, DHRS11, PKIG, EPHA10, COL15A1, STK36, PKD1L2, CASP8AP2, NEK2, MIR548D1, TMEM272, MTSS2, NFYA, DAB2IP, STK17A,
PFKM, LDLRAD1, CDH24, SLC22A31, LINC02906, STRIP1, EIF2B4, TEDC2, NDRG1, RBM48, SPATA8, MIR326, RBM34, SLC39A4, GPR4, LAYN, ERMP1, MYO1H, SGSM3, SLC15A1, LRP10, PARM1, ANXA3, GPI, HLA-A,
GSAP, CPEB1, PROSER2, FARS2, POLD1, RBP2, MRPS27, PTPRQ, MIR3935, SLC9B2, IL37, ESPL1, DAOA, PHYHD1, PAAF1, OLFML2B, HMGCS2, MIR4318, ATP5F1E, SLC30A1, KCNC1, EDNRA, KDM2B, FUS, SETD4,
SLC13A3, MIR154, PDE8B, DDC, VMA22, GGTA1P, RXRA, RNF7, RNF123, FKBP14, SLC2A2, C13orf42, SLC22A7, LCORL, OTX2-AS1, DIAPH3, HES7, KDELR2, BPIFA2, SLC22A14, PUS7L, ARHGEF12, SNORD114-22, KCNN3, TAOK3,
LOC100507391, MOB1A, ARGLU1, MIR4493, BCAN, BARHL1, DCAF5, FLJ42102, MANEAL, APOBR, KLHL36, PKD1L1, C1orf167, MIR4758, ANKRD13A, KLK12, SLC15A2, MPP7, CARTPT, SEC61A2, KHDRBS2, SLC40A1, GNG3, GTF2IRD2B, LIPG,
ERFE, FBXL9P, LRIG2, HSPD1, RRM1, MIR1471, CEL, SHPRH, KRT9, SYNGAP1, SLC6A9, OFCC1, SORD, ANKHD1-EIF4EBP3, OR51D1, CRY2, GNG11, CDHR1, EPHX2, CCN3, PRRG3, GDPD5, DLGAP2, PPM1F, ARID1A,
DLX6-AS1, IRGQ, GSTT4, PSMB6, HMGN2P46, ARID5B, SP6, LOC286083, MTFR1L, KANSL1-AS1, TBKBP1, ISG20L2, DTX2, MYO16, IPCEF1, ENO1-AS1, HEATR5A, ECM1, HDGFL3, RBP4, SH3GLB2, SSPOP, DYDC1, NDUFV1-DT, OCRL,
PAXBP1, SNORD55, MRPL34, GLMN, JAZF1-AS1, MIG7, JPH1, DDX31, MIR449A, PPIF, NFKB2, CABLES1, EFCAB5, ELOF1, TENT5D, FTCDNL1, MIR4736, SEC14L2, DGKQ, MYRIP, CD96, CREB3L4, PALMD, PFKFB4, KBTBD8,
KRT7, RHOJ, RBMS2, PGAP1, BMPR1A, CCDC154, HSPA6, PYHIN1, PHEX-AS1, IGFBP3, CNGA3, LINC00841, ADORA3, PIK3CD, BCL2L1, SAMD4A, BDKRB1, LOC100506314, DDX49, EMCN, INPP5K, CCDC124, SLC52A3, LOC100131655, PCOLCE,
SEC61G, OSGEP, OR9A4, GUSBP1, TCF20, ASB9P1, MUC1, DPYSL3, RTN4RL1, GUCY1A1, CARMIL3, RPS4X, STAM2, CRYZ, GRSF1, CPNE9, MIR4316, LOC100506321, GASK1A, CNNM2, PCED1A, NCOA2, SLAIN1, TAAR9, DGKH,
MORN1, MARCHF10, FBLIM1, EML2, CPEB2, CCNG1, MBOAT4, CCDC34, SPAG7, KCNK15, ITCH, PIP5K1A, FAM151A, ITIH1, RNF149, RHBDL1, MIR410, GTF2H2C, NDUFAF8, DEFB134, IL6ST, MIR495, SLC7A14, CCDC97, PRCD,
FARSB, CHP2, PRRT4, KATNAL2, PRICKLE2-AS1, ERLIN1, SHISA6, PIM1, ITGAE, GPR63, COLEC11, GALNT15, PROX2, IL17B, DPH1, CASK, MAP3K19, GJA4, DSCAM-AS1, CLCN6, NR5A2, GUCD1, ASB9, SBF1, SLC28A3,
DAO, ATP13A1, CHIAP2, HES3, SCO1, SPHK2, CANX, RPL7L1, LGALS9, SUCLG2, CBFB, PPP5C, GRAP, CCDC40, RHOXF1, STARD9, LEPROTL1, PSMA8, MAGEB10, LEPROT, LOXL1, NLRC5, FTSJ3, SLX4, DHX16,
ARL17A, ABCA15P, NELL2, MYH7B, LRRIQ1, NCR3, ERN2, GTF2F1, AFF3, CDK20, EYA4, PDZD2, RDH12, FAM74A1, SRPRA, FBXL19, PM20D1, TAC3, ATOH8, CPT2, MIR135B, ESYT3, SLC37A3, PPP4R3B, CDR2L,
CSGALNACT2, MIR595, RNASE13, COL4A1, PRRT2, SYPL2, SHISA4, SELENOK, MIR4498, CYP2U1, SSX2IP, LOC388849, LINC02694, P2RX4, MIR5687, MYO5B, MAGEL2, SYVN1, RNF125, SNX3, ELOVL2-AS1, SNORA62, POPDC1, DEFB136, PCSK6,
RND1, CYP3A7-CYP3A51P, FAH, CNTNAP3, AXIN1, RIMS1, FGF10, FOXP4, ARL13B, CAMP, DIABLO, LIMS2, MINDY4, CEACAM1, PRMT7, MIR3943, ALPK3, RORB, NKX3-1, FCHO2, RTF1, HOTTIP, KAT14, GAL, SFTA1P,
ANKRD27, MOB1B, CCL3, COMMD1, PFKFB1, EIF6, HSP90B1, CERCAM, FNDC7, KIF20B, DLX2, PLEKHB2, DNTTIP2, CC2D1B, CD101, PPP1R42, HBA1, ME2, ATP5MC2, HOXB2, RNGTT, SNORD74, AKAP11, CEP85, GARS1,
CCSER1, COIL, MIR1908, ZNRD2-DT, TEKT1, GLRX, KCNAB1-AS1, MIR4497, SNORA56, PBLD, CNTLN, SNORD114-1, RABGAP1, SNX9, SNORA71A, CIAO3, ANKRD13B, LDAH, FGFR4, MET, INTS11, RNF122, EFTUD2, MID1IP1, MIR4274,
FAM13C, MCHR1, CNGA1, CDK5, APP, AKTIP, PROB1, MT1X, AKAP19, ESX1, EXO5, CHD8, SNHG14, HECTD2, H2BC10, DEFB124, TECTA, CCNL2, MIR133A2, PTCD1, MIR4489, DBX1, DDR2, EGFLAM, LRRC43,
SPO11, LCMT1, MEN1, PEG10, NTNG2, MAPK8IP2, POP4, AKIP1, ACR, NMRAL1, MIR770, RHBDL3, OR51I1, SNORD11B, CCNE1, AFAP1L2, NKPD1, PDZD11, MIR1208, CBLIF, SNAP25, ABCG5, B4GALT5, ESPN, HYLS1,
ADORA1, SMCHD1, MBD1, PAX6-AS1, RNMT, ALG9, LOC100506082, MIR4517, RNF207, EGF, BORA, CCKBR, C8B, MAGED4, PTOV1, IER2, BHLHE22, PIERCE1, SPIB, BRD1, HTR2A, LOC401296, TOGARAM1, MZF1, PHKA2,
LCTL, LSM14A, RNF169, IL20RB, CLUL1, PEX39, CD3G, GIPC3, GYPC, CCDC90B, ELK1, SRF, MIR103A2, PYY, FCGRT, OXER1, GSE1, GLI2, DYNLL1, POM121, CCL23, CCDC198, ATP6V1B1, CCL3L3, ATP6AP1L,
FAM131B, DCHS1, CES1P1, FSHR, SNORD119, EFNB1, MMP28, DYM, LOC100130705, ABCC11, PDE11A, DGKK, ITGAD, MIR124-1HG, SLC49A4, LHFPL3-AS1, PDIA5, RNLS, ADAM15, CYP4F22, C22orf15, MIR3194, LOC100129345, PRDM10, CASP16P,
CCNT2, LOC100506713, LINC-ROR, MIR4755, SYNRG, SFN, ASPNAT, IPO9, ANXA8, LINS1, MTOR-AS1, PTCD3, LAT, RPL11, RPS27, ALG14, CCK, KCNJ14, MTMR11, CEP164, ESYT1, KIAA2013, GPNMB, OGDH, GTF2H5,
LRRC25, GFM2, GPR142, LCN15, PIH1D2, MIR34C, SPATA24, BCL2L11, GGT1, ESD, MIR4524A, TCHP, CP, PLPP7, NINJ1, PHETA2, PRPF38B, TAOK2, CABIN1, STON1, RGS1, H4C8, CTSA, PABPC1, RETREG3,
FAM13A-AS1, CLMB, PTH1R, KIFC3, MIR4458, MIR631, FUBP3, KCNC2, KRTAP29-1, MED16, MIR4653, RRP1B, TEKT2, MIR1204, MPI, GTF2A1, ADSL, SERPINB3, MAOA, LSM14B, SYNJ2, ING1, MEF2B, LMAN1, H3C8,
ABCC5, MIR3184, RPTOR, GCG, LRP11, COL6A6, FAM81B, SUSD6, CCR2, ODAD2, FAS, MRPL24, NAGK, PRPS2, FOXS1, MIR4751, DHX9, POFUT3, OR4F5, MYOM3, FLOT2, RGS9BP, MIR543, KXD1, JAM2,
RAET1G, FSCN3, LIAS, KCNG4, MLANA, ENC1, OR4F6, ANKH, ACY3, SFXN1, C11orf16, GXYLT2, RPE, CDC42SE2, FOSL2, PNCK, LRRC3-DT, COL4A4, DDX27, OLFM1, CDHR3, AMZ1, DNAJC10, FOLR3, MIR30D,
LMNA, PTP4A1, RASSF8-AS1, CLASRP, PKD2L1, KLHDC2, NOX4, PARP12, KIF19, LIG3, MAP4K1, RPUSD3, ATP8A2, LCE2A, LRRC9, SLC4A10, ABHD1, PCTP, ATOSB, MIR2054, LOC100128176, ATOX1, KCTD13, MSN, MTNR1B,
LUC7L, OGT, ARID1B, SYNM, ELP4, CORO1A, CNTNAP4, KANSL1, KRTAP5-AS1, CC2D2A, MRPS30, RNF111, PTCH1, RERE, SELENOF, SNORD110, DPEP1, DTNB, RPL19P12, NMUR1, CFAP91, PRL, SH3BGR, SPAG17, ICAM2,
TET2, ERGIC1, CSTF2, PHLDB1, SEMA6C, CERS2, RAB6B, ATP5F1B, NEIL3, CUZD1, ITGBL1, GINS1, KCNE1, OR1J4, MIR599, LINC02908, FLACC1, EIF4G1, PLXNA1, GALM, DSG4, PYDC1, ARRB2, GBF1, CCIN,
B3GALNT1, GNGT2, HOXD10, POU5F2, HSD3B7, GRIN2D, RPS26P11, HAAO, B9D1, PTPN12, NSD1, CSRP3, SATB2-AS1, PISD, MIR4692, MYZAP, ORM1, FAM107B, GSK3A, NSUN3, MIR4443, MRC2, ANKRD46, RIMS4, ARL16,
STIM2, PRR7-AS1, PLEKHG7, SOX13, SNX11, DUT, GPSM2, SPATC1, ATRX, BMAL1, OR4K1, DESI1, ACTR1B, ZNRD2, SLC45A1, PROM2, ANKDD1A, LOC100507557, EFHC1, MYH4, C3orf52, MIR921, MIR634, RBBP4, RBM15,
NTHL1, SLC9A2, CALCA, NKX2-3, CHST9, GPRC5B, PGAM2, MARK4, BAIAP2, AGO4, ACAP1, EEF2K, KLHL17, MFSD2B, CIRBP-AS1, MIR590, PLOD3, PCBP1, CAPN1, RAI14, RPS3A, SIGLEC16, SNX30, PRKCB, SYNJ2-IT1,
LINC00548, CTSG, C3orf38, CACNG6, KCNN1, NOL8, KCNAB3, MIR938, RNF112, LOC100289673, BNIP1, GPR37, NASP, LINC00303, TASOR, LGR6, FSTL3, LOC440934, CEP112, AQP8, KCND3, NHSL3, GDI1, NPFFR2, BAIAP2L2,
LINGO1, BIRC5, MIR5680, AKAP8L, YWHAH-AS1, OGDHL, RC3H2, PMFBP1, SRGN, HPS1, SPATA32, IFNL1, NDUFB9, EPDR1, SNORA68, CAMKV, LINC02880, SPTAN1, LPAR5, RAB15, LOC154761, MIR3976, LTK, ICAM5, ASNS,
LINC00607, OTUB1, FSCB, LRRC18, LIMS3-LOC440895, IPO13, HSPB2, LOC728024, DCLRE1C, ANAPC11, PDGFRA, NSMCE2, LRRC8A, ARNT2, GUCY2C, ANKRD44, DRD1, MT4, GZMK, PARD6B, ARRDC1, NAMA, KRT28, HMGCLL1, DDX42,
CHM, LINC00486, PITPNC1, SOS2, PNMT, MIR4711, OR8B4, PRR14, RCL1, GNB1, SS18L2, CNTD1, METTL3, MIR3529, MAP1LC3A, COX11, EOLA2, CD72, SLC10A7, SH2D5, MIR210HG, POLR3H, LINC00379, HYOU1, PP12613,
NSMCE1, SRRM1, KLHL8, LDLRAP1, NNT, SETD6, SNORD60, C3AR1, PRMT2, CRIP3, FPGT-TNNI3K, ADD2, MIR503HG, PFAS, LOC728743, TBX20, LINC00111, KCNAB2, ATP6V1G1, ACADVL, SNRNP35, ANKAR, RGPD8, AREG, CREB3L1,
MLPH, PPP1R14A, CTSZ, ABCF3, SUGP1, EIF3CL, SYTL2, IFI27L2, NUB1, EIF2D, PRG3, CFAP410, FCHO1, MAK, CACNG5, C1RL-AS1, GPRASP3, MSANTD2, PDXK, MGAT3, LGALS8, PCARE, KRT31, KDM4D, MIR4480,
LYST, FBXO9, CHI3L1, HCST, ETV3, ARMC7, EXOC4, NPR1, COG6, FAM170B-AS1, IMPDH1, TENT4A, CBR1, SLITRK2, FAAH, NT5C, SPATA46, FMR1, NXPH3, ADD3, HNF1B, OMP, CDS2, FFAR2, MIR551A,
KIAA0753, SH3BP5L, CCL20, EPS15L1, CCDC69, TCERG1, SLC26A3, GK2, SNORA1, EWSR1, MIR4476, DNAAF1, NCAPH, SNORD114-8, LPA, MIR153-2, PICK1, DEPDC7, MMP10, DRD5, OSER1-DT, BRMS1L, PEX6, BRME1, CPNE5,
DENND6B, PDRG1, MIR4294, CCDC78, NUFIP2, CLDN17, ATP13A2, CENPBD1P, ABCC13, HS6ST2-AS1, KRT27, TCF24, LINC01587, ROPN1B, NSUN7, PREX2, CD34, CNBD1, PORCN, NKX2-1, B3GALT1, INTS12, MIR4769, KTN1, HLA-DOA,
OCIAD1, MEX3A, PNOC, APOOL, DPPA2, CACNB1, ABCA2, TERC, PON3, NUTF2, MIR665, COXFA4L2, DLK1, RBM38, HSPA1L, LINC00700, HTR4, LHX9, RBBP7, LINC03041, RPS16P5, AFG3L1P, MTMR12, DOK1, ARPC5,
ASXL1, PTK2, SMOC2, COL19A1, PRKG1, KRTAP12-3, PCDHGA8, IDH3G, OR2W3, RAB11B, EGFEM1P, BMP8B, SURF2, DHRS9, DICER1-AS1, ST18, BHMT2, MEGF10, STAG2, TEX55, KCNJ5, SERPINA11, MYH8, HS6ST3, MIR149,
FGF9, PRMT1, NEUROG3, TCEAL8, LINC00260, GRIN2C, MIR1243, SIRPD, SEC11A, ADCY2, MIR101-2, ARHGAP5, DIO3OS, FETUB, MIR324, BHLHE23, SNORD62A, JKAMP, ATG4A, ICAM1, PCDH1, PCNT, MRGPRG, CCDC134, ITGA1,
RUFY3, PATL2, SH2D4A, SULT1A3, DYRK4, PLD3, EDC3, TES, KIF5A, OSTM1, ERLIN2, KLK15, IFT20, MMP14, IL17RB, COMMD4, AXDND1, MEOX2, RHBDD1, MPPED1, MIR3940, DUSP7, C2orf72, FAM120B, PWP2,
MIR5003, ACTL10, CRHR1, HOXD11, ATP6V0A1, KCNS3, OVOL3, IGFN1, RHOBTB1, MICOS10P1, ARR3, PM20D2, MAN1C1, SLC25A37, MIR223, KCNV1, KDM5B, NSF, GHR, SMG6, RGS14, OXNAD1, SPC25, CRADD, SMIM20,
NME9, IGSF1, ENDOU, FAM217A, MIR3140, SEL1L3, COL5A3, DMAC2L, BAMBI, SPEN-AS1, HOXC8, PITRM1-AS1, NYAP1, C1orf94, SNCB, MIR4272, NLRP1, HP1BP3, CSH1, SNORD17, KRT84, CENPM, CATSPERE, KIAA0232, MIR29B1,
RAMP1, KRT40, BCAR3, SAMD11, SFSWAP, EPN2, MIR4320, GDPD3, MIR4749, MSX2, NRP1, KRTAP10-5, TFB1M, MIR26A1, MROH2B, BAD, PLEKHH2, SEZ6L, SCN10A, LOC643733, SLC39A12, CHRNA9, MIRLET7C, LAMA5, LINC00698,
ABCC2, NR4A1, STON1-GTF2A1L, KCNJ12, APOA4, BEST4, LTBP1, SRC, PCF11, PI4K2A, MUCL3, PCDH12, PCP4, E2F4, PCIF1, L3MBTL4, ALDH1L1, OR9I1, KIRREL3-AS3, HNRNPH2, IFT81, MAP1A, KLHL6, DAAM2, GFRA1,
CAPN11, LRMDA, SLEAR, ELMO2, PSEN1, LINC00592, HOXA3, JAKMIP2-AS1, PAQR9, MBTPS1, HEBP1, TCEAL1, MIR499A, PHF20L1, ASZ1, RPS6KB1, NUP58, PRLR, SH2D4B, ARAP3, GRAMD1B, OLIG2, RALGAPB, MAFK, DNMT3A,
MIR3153, KRTAP19-5, LOC145474, FLVCR2, PPIA, IER3, TMEM94, ALDH1B1, DSG3, CFDP1, RFTN1, CCNY, CARS1, ATP5F1D, STX5, SNX31, POLR2L, NKAIN4, NMBR, SPRTN, MIR4802, PFKFB3, IST1, H2BC9, MIR188,
IPO4, SCNN1G, GREM1, GBX2, HELB, ARSA, SMIM21, MGC16142, SCARNA18, MGAT4A, CCDC158, CDHR4, PPM1J, PHLDA3, ARPP21, INSC, NCCRP1, NR2F2, ATP10B, PCNA, MAP7, MIR365A, LOC100499484, MIR4314, BTK,
SPATA6L, CYP2D6, ANKRD9, OIP5-AS1, CALCRL, CHRD, PATE1, MIR876, CCDC32, CCNDBP1, RBM33, MIR30B, ABI3BP, SYCE1, CCDC88C, MLIP-IT1, PLSCR5, GNG12-AS1, MIB1, FOXRED1, FAM216A, FKBP15, SUGP2, AHSP, CCNYL1,
C8orf74, PPIC, DNAH17-AS1, ISOC1, KMT5A, CYC1, GAP43, ADAMTS13, MYLK-AS1, TMEM268, MIR933, MIR605, NXNL2, MIR4302, PTPRB, SDCBP2, HNRNPAB, EHMT2, LOC285000, PROKR2, RIOX2, LETMD1, CDIN1, DEFB129, CD58,
GAD2, CNKSR2, TAF5L, APLF, MIR4680, HACL2, F2, PRIM1, C1orf162, HRCT1, KCTD7, ADORA2A, LINC00652, LCN2, PDE4DIP, BEGAIN, GATA4, GPR55, KARS1, LRRC37A3, MIR4453HG, MIR4740, ATXN10, SMC4, MIR670,
CYB561, LINC00853, ANKRD10, POLQ, MIR4429, AIMP1, SNORA48, GRPEL2, CCDC85A, ERICH2, PLPP2, LINC00707, HAGHL, SLC22A15, CRB3, ANP32A, QRFPR, DOK2, VPS35L, BRD9, STOX1, AARD, ILDR2, GDPD1, ARHGEF10L,
HRAS, EPB41L4B, KLHL5, MAPK11, HOXA5, ICOS, TBC1D20, MST1, CFAP90, ALDH9A1, SNX29, SULF1, TSLIG2, SEC13, HK3, CPEB3, MATR3, TAS2R42, MIR598, FBRSL1, SP110, PLK1, MITF, AHCTF1, C5,
GPAM, RPL6, CACNB2, OPTC, CITED1, ELF2, HLA-B, KRT19, NMNAT1, METTL13, KCNK6, CDH10, BAK1, PIN1P1, ST3GAL3, REXO1, FANCC, RNF17, SPATA21, PLA2G4B, SRI, IL13RA1, LAMA1, CTSE, GJB5,
FREM2, LYPLA2, PPP2R5B, MAML1, COQ8A, GPR141, LMOD1, IFI44L, ARHGAP9, LOC100506178, CNTNAP2, RDH16, GAB4, STARD3, RUSC2, SAMD3, B3GNT1, BPIFB2, GRXCR1, RASAL2, LOC146513, CACNA1C-AS4, RPS7, MIEN1, FGF21,
CHGB, CELSR1, ADAM8, OIT3, TBR1, CD44, RABEPK, FEM1B, COG3, EN2, IKBKG, MAP1LC3B2, OR51G1, PNISR, MIR1-1HG, SENP3, RAD54B, LIMS1, RPL22, RNA5SP244, ATRIP, IYD, GLRA1, SEC24A, GLOD5,
RABL3, TFG, MYO15A, CCDC170, SGK2, GALNT16, CEP170B, SGCB, SAMM50, MIS18A, C21orf91-OT1, NUP160, DNAJC24, FSD1L, NOC3L, SNX2, NT5E, LOC729970, IWS1, PAPLN, NAPA, PRKCZ, TFPI, CPXM2, EMX2,
CERNA1, DNAJB1, MYO1D, CDHR2, CCDC112, GPS2, SIGLEC15, PREX1, AMER1, LOC100506403, ST6GAL2, IFT122, MIR548AA2, RSPH6A, GCK, TAF6, LTA4H, ATP10D, GRB7, MAU2, MIR567, RTL9, CD247, CHMP7, MASTL,
SFTPA1, CCL24, NSUN5, LYSMD1, FEN1, MGA, RPL14, DNHD1, DUSP11, CALHM4, KLF4, ANKRA2, KIAA1671, MIR1265, PCNX3, BRWD1, COPE, EGFL7, SLC6A14, PTPRG, OR8B8, EXT2, ANO4, KRT5, LOC93432,
HDAC7, DPYD, NKAPP1, ABL1, CCDC177, MIR4521, ABITRAM, IL12A, S100A4, LINC02913, MBD2, MED10, FAM120A2P, KCNK1, ENSA, DGKD, PHRF1, HIF3A, ANGPTL5, HOMEZ, GDF11, TDRD9, DHRS7B, LINC01550, ITSN2,
LRRTM4, RNF213, ARMH4, NAA60, SNORD77, MIR4715, H4C13, ACSM3, COLGALT1, NEUROD4, LIME1, MIR155HG, CHCHD10, CPSF2, MAT2A, DAP3, PDS5B, LINC00583, AGBL2, SNORD67, RAPGEF6, KDM6A, RAB8A, KIAA1755, PARP14,
SNRPA1, NUDT9P1, TAF12, APMAP, PDE1B, BOD1L2, IL10, BSND, HTR1B, SEC14L4, PTPRCAP, OGFOD1, PRDM11, PJA1, SDC1, NDUFB5, RBM26-AS1, BCO2, LGI4, MACROD2-AS1, C1orf74, ATG4C, AP5B1, AGO1, CSH2,
SUPT5H, E2F8, SLC23A1, HOXC6, FLJ40288, LOC399815, CCDC190, REV3L, SNAPC2, MINAR2, CPS1, SNRNP25, MIR4519, GPR152, SEPTIN6, LINC00426, GOLT1B, ABR, CABP7, ABCG1, TBX10, PTBP2, NOMO3, LOC151475, PTPRN,
MTHFD1, CCDC120, PIGC, CRYGC, SLC12A5, FAM193A, BNIPL, AMIGO1, POU5F1B, MIR3668, RRP12, MIR4311, PRG4, NUP35, LOC349160, SALL1, KRT15, BCDIN3D-AS1, STT3A, MIR4699, SUPT16H, SNORD49A, DPAGT1, CSF2RB, PDF,
RIPPLY2, KLHL18, PPP2CA, MUC21, RTF2, FBXO43, ADAMTS18, CENPP, PPP2R5E, C3orf18, MIR4761, LINC02911, RASGRP4, FHIP2B, SP1, HEATR1, DSE, ASL, SELENON, EDEM3, MCAM, MASP1, C11orf24, RNF214, ARHGEF11,
SPINK7, GRIK1, HCCS, ARL6IP6, ALDH16A1, GPD1, ABI3, FAM131C, KIAA0319L, PPP1R14D, CLEC18C, FSTL4, DCLK2, MIR330, DENND2A, NR1H2, DENND1A, PLEKHG3, MS4A7, RNF217, MYNN, DNMT3B, ARL8A, DIP2B, MIS12,
MMRN1, OR10G4, RRP7BP, NTRK2, MIR937, PLEKHM3, CAPRIN2, SPNS3, RAMP3, POM121L12, MIR3944, WHRN, MEA1, CBX3, GDF5, PTF1A, SNORD126, MUC22, SCMH1, PFN4, MYL11, SCAMP5, LOC100288911, NT5C1B-RDH14, RASGEF1B,
MYO10, MIR4423, C15orf40, NT5DC4, PAGE4, LOC100652768, NLGN2, NEDD4L, PCDHGA2, HS3ST6, RPF2, SCUBE1, ANPEP, C1orf216, RIMBP3C, LINC00538, RAI1, SRGAP2, MAGEB6, ATL2, EVI5, IL11RA, NEXMIF, HOXB1, FCRLA,
SOHLH2, ECT2, SWAP70, MIR4472-2, PSME2, PHGDH, INPP4A, ABCA17P, CRYBA2, CHMP6, MACROD2, RAD51C, STX18, CCDC77, DYTN, HMGB3, ADA2, RPN2, FCRLB, MIR4285, MIR563, C9, MIR3677, KCNJ1, SNORD12C,
NME2, MTA3, MIR4729, ERO1B, MIR3130-1, CADM3, SIN3B, OR2C3, HHAT, SPTBN2, ARB2A, DMWD, CNOT7, PRR19, SPACA3, TCOF1, KANSL3, KCNJ11, CENPQ, MYO1G, RDH14, RHOBTB3, GRM2, ERBB3, H4C9,
SPNS1, GLI3, FGD1, PRAG1, MKNK1, MIR299, EOLA1, SLC20A1, H3-3A, CHD3, IVL, NMT1, FNIP2, PLEKHH1, PTPN13, CLCN2, MZT1, CRIPT, CAPN14, CTXN2, MIR4794, EPB41L1, CLCN4, MOB3B, LINC00474,
TAS2R9, SLC6A17, RGS19, RALBP1, RTP2, ANKRD6, MIR4257, NIPAL4, KBTBD3, TECTB, GSKIP, MIR31, PSMA7, H6PD, CAMKK1, SULT1A4, MAP2K7, NHLH1, KLK9, IL33, SNCAIP-AS3, LRCH1, CPAMD8, PARP4, PIK3R2,
DDX24, PCBP3, SPRR4, SLC25A41, APOL3, NFS1, HLA-DRB5, COX7C, FRS2, MYL12A, RNASE4, SPATA22, SENP8, IL2RB, CCDC7, PTPDC1, GTPBP8, FGD2, RPAP1, SLC18B1, ANKLE2, CMTM1, HBM, CDR1, MGC20647,
SEPTIN3, MIRLET7B, CYP4F3, SLCO1C1, DZIP1, ITGB1, OSGIN2, MIR4671, GPAT3, MYL9, MIR4654, CA5B, PDLIM2, OR52Z1, RLIG1, DNAJB14, LRRC45, ABCA7, MYO3B, C1RL, DDX3Y, MDC1, MNX1, RAB5B, CBX2,
CCL3L1, TCEAL3, LINC00507, ELAVL4, TCAF2, BOD1L1, PRKD1, SCP2, ENPP7, DVL2, RUSC1-AS1, MAB21L4, MIR3656, PIGL, C11orf65, MIR548A1, ARID3B, OARD1, CD3E, LAX1, DYRK2, GRM4, NXN, CCR10, MAIP1,
EML1, FRMD4A, MIR9-2HG, MIR642B, DUSP3, CCDC148, ROR2, ITGA2, MAGI3, OSGEPL1, KCNB2, NDST4, MIR4684, ACTN1-DT, SEMA4F, SNRPN, SHROOM4, PFKFB2, MAFF, MTARC1, PLCL2, ARHGAP42, SLC19A4P, TACR1, SNORD20,
C2CD2, STMN4, RPS6KA2-IT1, ARHGEF3-AS1, GYS1, MIR4436B1, CCL1, LOC100505474, HGFAC, CXXC1, SLC6A4, PIWIL2, ARG2, PYGL, RDX, CLINT1, SCGB1D2, SPEM2, ANKRD53, SPATA7, TEX12, ARHGAP17, AHDC1, HAO1, MKRN1,
LOC100287632, RHOC, FAM107A, PCMTD2, PLAT, DEFB116, CDK14, MIR1-2, MBTD1, BICD1, ELOVL5, MAPK9, ARHGAP25, PPP1R3F, SKAP2, MAGEB2, NPY2R, LRRC8D, IQCC, CNGB1, IGSF6, TCIRG1, LOC283922, PCBP1-AS1, CYP7A1,
PET100, MAEA, PHYH, ACCS, MKS1, OCM, FMN1, MTR, ABCC12, CSNK1E, FERMT1, CASP12, SMARCAD1, ANKLE1, NPR2, TBK1, KRTAP4-2, GJA8, DOCK8-AS1, SNORD43, S100A9, COPS3, DDX11, SFRP5, NT5C3A,
SNORA11D, TAS2R41, MUC20, FBXL7, KCNH5, PLCH2, ARID4A, HAUS2, PCDHGB3, GLUD2, HEATR4, CCER1, MIR10B, AGT, ATP6V1C1, NSMAF, CDK15, GSX1, AKAP9, LSMEM1, GRIK3, BICC1, PIGU, SIX3, MAB21L2
